# cellular response to laminar fluid shear stress

Organism: Mus musculus
Source: Gene Ontology annotations
Aspect: biological process
Evidence codes: IEA electronic annotation; ISO sequence orthology; ISS sequence or structural similarity

Any process that results in a change in state or activity of a cell (in terms of movement, secretion, enzyme production, gene expression, etc.) as a result of a laminar fluid shear stress stimulus. Laminar fluid flow is the force acting on an object in a system where the fluid is moving across a solid surface in parallel layers.

Genes annotated directly (1):
- Xbp1 (X-box binding protein 1): involved in, ISS; ISO

Genes annotated directly: involved in, IEA; ISO (5):
Nfe2l2 Ass1 Klf2 Mapk7 Klf4

Identifier: GO:0071499
Parent terms: is a response to laminar fluid shear stress; is a cellular response to fluid shear stress
